Organism: Homo sapiens
Source: ChEA3 tissue library, muscle
Content: genes co-expressed with the factor in samples of this tissue

Co-expressed genes (300):
CDC42EP4, SIPA1, RIN3, RARG, GSDMD, CYGB, PCOLCE, RAB3IL1, FES, NAALADL1, SKI, EHD2, TNFRSF14, ACVRL1, ANGPTL2, ZDHHC1, FGFR1, FAM20C, ADCY3, PCDHGA12, PIP5K1C, BCL3, MMP17, TNFSF12, TNS2,
NHLRC4, SLC8B1, RASSF2, HDAC7, ADAM15, OLFML1, CDC42EP2, PEAR1, NUMBL, NPR2, TNFRSF1A, SORBS3, TMEM204, MRGPRF, LAMA4, PML, LTBP3, PGM5P4, GRK5, EPB41L2, LTBP4, ZFP36L2, ZNF444P1, ARAP1, EMILIN1,
MAPK3, CALHM2, TRERF1, NR2F2, DENND2A, FCGRT, CNOT12, GJC2, MXRA8, PHETA2, VASN, ABL1, MDGA1, KLF4, LXN, OSBPL5, MTMR9LP, ABCC1, CAMKK2, TPBG, RASSF1, TCIRG1, COLEC12, PLD2, SCARA3,
ADAM33, IER5L, LRP10, GNL1, TBC1D2B, MXD4, BOC, EVA1B, MTMR11, GSTM5, NFATC4, ZBTB7A, BCL9L, DOCK6, GJD3, CYS1, OAF, SNX33, FBLN2, RBCK1, DHRS3, LDB2, MICALL2, COL6A2, MGAT1,
C1S, TIMP2, SREBF1, TTC7A, GHDC, PRRX2, SPON2, ZDHHC8, ARHGEF25, PCDHGC3, HGSNAT, VSTM4, SLC49A3, FOXF2, PDGFRB, STXBP1, ARHGAP20, LTBR, ANXA11, MMP2, ATP8B2, RNF24, ARPC1B, EGFR, CLSTN1,
RHBDF1, PLPP3, PLXND1, HLX, MADCAM1, SSH3, RHOJ, SERPING1, MOB3A, C1QTNF2, CSGALNACT1, SGCE, RNH1, RARRES1, INF2, MINK1, IL15RA, TICAM1, LRRN4CL, C1RL, ANKRD53, ITPKB, TMEM184B, PPM1M, ARHGEF1,
IGFBP6, FAM167B, AP2A1, ENG, C1R, NR2F1, PLEKHO2, RP5-1052I5.2, BTN3A1, CLDN11, RHOG, PODN, PRSS12, TRPV4, ATN1, BDKRB2, CD248, TRIM47, BDKRB1, PYCARD, MAP3K3, JDP2, SUSD3, C2CD4D, SSC5D,
PDLIM2, COL6A1, MVP, RECK, SOCS1, TMEM119, EML3, G6PD, IGFBP4, COL1A2, PLPP1, S1PR2, SHC3, HHIPL1, ATP6V0CP3, WIPF1, MAN2B1, HRH1, MAPK8IP1, SASH1, SYVN1, SLC2A10, DNM1, PRKD2, FAM43A,
NPDC1, MAPK11, OGN, METTL27, TRIM8, GPER1, MMP14, PAMR1, NBL1, CDC25B, ISLR, SOD3, PLBD2, HHEX, FBXL9P, IDUA, GLIS2, PI4KB, CAPN5, EPAS1, MYD88, CIC, FAM86GP, KIAA0930, RIPOR3,
CCN3, SLFN11, TWSG1, CREB3L1, TMEM256-PLSCR3, PTGIS, CYB561, ARHGAP17, KLF2, CTDSP1, PDGFRA, CNRIP1, CETP, ETHE1, SIGIRR, PTGER1, PHLDB1, NCAM2, FBLN5, CLDN23, PNMA8B, SMPD1, CCDC85B, NLRP1, CAVIN1,
LRP3, CST3, ZYX, TSPAN4, RP11-958N24.1, SEL1L3, MAP3K11, MAPK7, TBC1D20, TMEM250, NKX6-1, TWIST2, TCF21, TFE3, BTBD2, SNX1, LPAR1, KCNIP3, TSHZ3, FLT3LG, JUND, CAPN1, VSIR, FGFRL1, PPP1R12C,
PLEKHM1, ELANE, EPHX1, B3GNT9, STAT6, ARAP3, TNXB, CDC42EP5, SBNO2, PEPD, CABLES1, CPA6, SNX9, LRIG1, CLIP3, VAT1, TMEM35A, CD81, SLC35E2B, JOSD2, LGALS3, PCDHGB5, QSOX1, APOL1, TAPBP

Transcription factor: HIC1 (HIC ZBTB transcriptional repressor 1)
